Disease: Bohring-Opitz syndrome
Species: Homo sapiens
Database: GenCC gene-disease validity submissions
Identifier: MONDO:0011510

Genes (1):
- ASXL1 (ASXL transcriptional regulator 1): definitive (autosomal dominant, ClinGen) PMID:21706002 PMID:22419483; definitive (autosomal dominant, Illumina) PMID:2421814 PMID:21706002; strong (autosomal dominant, Labcorp Genetics (formerly Invitae)) PMID:21706002 PMID:24218140; strong (autosomal dominant, Laboratory for Molecular Medicine); 3 more
